Organism: Caenorhabditis elegans
Source: Gene Ontology annotations
Aspect: biological process
Evidence codes: IMP mutant phenotype

Genes annotated directly (2):
- clec-38 (C-type lectin domain-containing protein 38): involved in, IMP PMID:18434533
- png-1 (Peptide-N(4)-(N-acetyl-beta-glucosaminyl)asparagine amidase): involved in, IMP PMID:20130186

GO term: negative regulation of collateral sprouting
Any process that stops, prevents, or reduces the frequency, rate or extent of collateral sprouting.
Identifier: GO:0048671
Synonyms: down regulation of collateral sprouting; down-regulation of collateral sprouting; downregulation of collateral sprouting
Parent terms: is a negative regulation of cell growth; is a negative regulation of developmental growth; is a regulation of collateral sprouting; is a negative regulation of axonogenesis
Regulates: negatively regulates collateral sprouting
